Organism: Homo sapiens
Source: Harmonizome dataset GWAS Catalog SNP-Phenotype Associations
Set type: phenotype
Association: gene-phenotype associations by manual GWAS curation
Measurement: genetic association by data aggregation from genome-wide association and other genetic association studies

Genes (12):
- FTO (FTO alpha-ketoglutarate dependent dioxygenase)
- PRKCH (protein kinase C eta)
- LEPR (leptin receptor)
- PACS1 (phosphofurin acidic cluster sorting protein 1)
- RMST (rhabdomyosarcoma 2 associated transcript)
- CCDC77 (coiled-coil domain containing 77)
- SLC8A1 (solute carrier family 8 member A1)
- SCNN1A (sodium channel epithelial 1 subunit alpha)
- SDCCAG8 (SHH signaling and ciliogenesis regulator SDCCAG8)
- NINJ1 (ninjurin 1)
- TCF4 (transcription factor 4)
- FENDRR (FOXF1 adjacent non-coding developmental regulatory RNA)

Gene list: Obesity (early onset extreme)
disease cluster belonging to disease group metabolic (Genetic Association Database)
Link: https://www.ebi.ac.uk/gwas/search?query=Obesity (early onset extreme)
